Organism: Homo sapiens
Source: Harmonizome dataset Sanger Dependency Map Cancer Cell Line Proteomics
Set type: cell line
Association: gene-cell line associations by differential expression of genes across cell lines
Measurement: protein expression by mass spectrometry

Higher abundance (100):
ABCC1, ABHD12, ACBD5, AHSG, AKR1C3, AKR1D1, ALDH1A1, ANKRD13A, ARHGAP4, ARHGEF17, ATP1A3, ATP2A2, BAK1, BOD1L1, BRD1, BTN2A1, C2CD2, CD276, COG1, COPS7B, CORO1B, DCBLD1, DLGAP5, DNAJB2, DNAJB4,
EPDR1, EPHX1, EXD2, FADD, FLNC, G6PD, GCLC, GCLM, GOLGA3, GOSR2, GPC6, HAUS6, HMGCL, HTRA2, IFIT3, IFT27, IGF2R, INF2, KIDINS220, KRT2, KTN1, LACTB2, LAMA5, MAVS, MFF,
MIA2, MIER1, MORC2, MTR, MZT1, NQO1, P4HA1, P4HA2, PAXBP1, PBXIP1, PC, PCID2, PDCD2, PDCD4, PEX14, PFKP, PIGR, PITRM1, POR, PPFIA1, PPP1CA, PPP1R12A, PTGR1, RAB18, RAD18,
RBMS1, RDX, RPRD2, SCFD1, SDE2, SEC23A, SH3GLB1, SLC20A2, SLC27A3, SNTB2, SRXN1, STBD1, STX12, STX18, SYT6, TBC1D20, TFCP2, THUMPD3, TMEM120A, UACA, UGDH, UTRN, VAPA, VGF, WFS1

Lower abundance (97):
CHAF1B, ZNF24, USP13, THOP1, MTMR6, LRCH2, SMC1B, CAPN5, C17orf75, SFT2D3, PCSK6, EIF1B, TNPO2, SMC1A, QRICH1, GLDC, VPS41, TRMT1, DCAF16, BRD4, NDUFB10, PPAT, PRR14, RPRD1A, NDUFA6,
NDUFS6, MDN1, NELFB, NUSAP1, RNF25, HSCB, SYNE2, AURKB, RUFY3, P3H3, SMU1, DNAJC17, MAK16, NDUFA7, NOL4, NDUFS4, AAGAB, COX7A2, SRD5A3, OAS3, C18orf63, FNTA, NFYB, RNF126, PCF11,
LARS2, TBC1D23, MRPS18B, CKAP2, AKAP8, NOLC1, NDUFA5, NDUFV2, NDUFB3, FN3KRP, CBX5, NDUFB5, NDUFB8, VRK1, XRCC5, FRA10AC1, NDUFB11, MRPS6, NDUFB2, NDUFA9, NDUFA2, LLPH, URM1, PPP1CC, MTHFD2,
API5, ARNT, CMC2, KRT80, TRIT1, POGLUT1, SS18L2, SMC3, PCNT, UTP6, PDS5A, HMGB2, PIK3R1, ERO1B, NDUFA13, DENND4C, NDUFB1, DCP1A, EMG1, TRUB1, CHCHD1, SYDE1

Set: SNU-475
cell line derived from Hepatocellular Carcinoma Tumour (Cell Model Passports, SIDM01196)
Link: https://cellmodelpassports.sanger.ac.uk/passports/SIDM01196
